# biofilm

Organism: Homo sapiens
Source: Harmonizome dataset TISSUES Text-mining Tissue Protein Expression Evidence Scores
Set type: tissue
Association: protein-tissue associations from automated text-mining of biomedical literature
Measurement: association by text-mining

A thin usually resistant layer of microorganisms (as bacteria) that form on and coat various surfaces (as of water pipes and catheters). (BRENDA Tissue and Enzyme Source Ontology, BTO_0002690)

Genes (429):
CLEC3A, SUMF2, CLEC2B, CLEC10A, SERPINF2, ADSL, CAMP, CLPP, LTF, EIPR1, MORF4, CCDC85B, ICE2, GALE, ARPP21, ABHD14A, ALLC, MSMO1, DLL1, LRG1, COPB1, OTUD1, EPHA6, MGAM, CBR4,
UGDH, CTSC, GEMIN7, ALB, DMBT1, FBRS, RNASE7, CLPB, CLPX, SOCS2, LYZ, TSPO, LIAS, CFB, PIRT, TLR2, CAT, PTPN13, BANF1, STATH, HSPD1, GEMIN6, IL31RA, MMP23B, PHF12,
SPA17, ZNF2, SH3BP5, APEH, SACK1H, FN1, ANGPTL6, MGARP, DEFB103A, MUC5B, DENND2B, PIR, PHF20, FES, MTHFD1L, ABCG4, SKAP2, DEFB103B, TENM1, SERPINA2, MRPL58, CSN1S1, CXCL8, TAPBP, CILK1,
HMSD, LSR, IGHM, TLE5, BPIFA1, GML, INF2, PPP6R1, CUTC, CDAN1, BPIFA2, MUC7, MAP3K20, HIPK3, ACCS, OPRD1, AMN1, MGP, PPP3R1, MPI, CHMP6, MGAT4C, WASH7P, WASHC1, COQ8A,
WASH6P, SNF8, GREM2, GAPDH, CFP, NUP85, NAA15, LAP3, ISCA2, DPP6, HTN1, AIM2, CPAMD8, LPO, SLIRP, IL1B, VOPP1, HSP90AA1, NECTIN1, GFM1, MAN2C1, LRP4, ASB14, OR5K1, CD248,
TLR1, ELP4, DNASE1L2, COLEC11, ISYNA1, OXR1, ATN1, MANBA, MN1, MMP8, PSMC2, CD79A, DNASE1, EHD1, HYI, PNPT1, EAPP, P4HTM, STX12, TNFRSF11B, ST8SIA2, GPI, ATP1A1-AS1, CCDC112, MARS2,
SAMM50, ANKRD54, SETD1A, TLR4, F2, CDC27, UPK1A, WAPL, LATS1, ZBTB48, MATK, GNAI1, MCRIP2, PAXBP1, TP63, PPAN, VANGL1, TLR9, SYP, MSH2, CFAP74, MICA, DEFB4A, DNAH8, SZRD1,
PSG3, LGALS3BP, OGA, PF4, NDUFAB1, VPS25, AGR3, PPP6R2, AK1, GSAP, TNFSF13B, RND3, GBA1LP, CDR1, MYBL1, NME1-NME2, CRP, NUBPL, JMJD6, HSD17B8, TOB1, TBP, CXCL2, RRM1, MTHFS,
GPER1, UBTF, BTAF1, EFEMP1, DNAJA2, PRF1, MDC1, SHF, ZNF675, LIN9, FBXO11, PES1, HMGA2, IL12A, SRPX2, NEK4, PACS2, DYNC1LI1, SALL2, FOXG1, STX2, ALPP, KMT2A, PTPN3, SPG7,
HSH2D, NME2, OR10K2, SOD2, ATP13A1, METTL13, AGR2, CXCL1, CST5, MYD88, DUSP12, CNOT8, CA10, VANGL2, SERPINH1, C1S, GCNT4, PDZD11, ASPA, GADD45G, PURB, GALM, SEPHS1, TARS2, PDLIM2,
LRP5, MCCC1, PODN, C4B, BTC, MPG, KAT2B, CBS, SENP6, IRF6, DCD, KIF11, AMY1C, AMY1B, AMY1A, HFE, SCO1, FCGBP, HM13, ACER3, SLAMF7, RAE1, DEFB105B, GALK1, CD274,
SLC45A3, GMDS, SAMD11, C1QTNF5, TGM6, CDCA8, C5AR1, GLB1, KCNB1, LMBRD1, TPI1, PGAM2, KLK8, FLII, BPI, RIOX2, HAS1, MCM8, FBXW2, KIFBP, GCNT1, CRYGD, WIPF2, DARS2, FBL,
AGA, LMBR1, BTNL2, CRPPA, GCNT2, NLRP3, PGAM1, NAGK, ZC3HC1, HEY2, PGLYRP2, TNF, SGPL1, BIN2, ATP12A, BPGM, ATP4A, ERC1, FRY, MTM1, CCL2, MLF1, SP6, S100A7, LIF,
CFTR, SPEG, MAPK1IP1L, DUSP8, CCL20, VARS1, OTC, SCN5A, HAND1, HGS, NCF2, CBR3, MPIG6B, SRGN, CALY, PRRC2A, GAK, GCH1, PSMB1, MMAA, RBMS1, ERCC6, KCP, TOMM20, C3,
LRRC4C, MYOF, ATP6V0C, SNX9, MAFF, RFXANK, TNFRSF11A, STT3A, MAST4, SLC25A1, AK6, ERBB2, HTRA3, IL6, DNA2, TBPL1, DDX6, DEFB1, CA9, PANX3, STX1A, AHCY, IMMT, RNASE3, SRL,
LYST, PGK1, CMAS, MARS1, CD99, TOP3A, CA2, IL1A, NUMB, WDFY2, SRF, GUSB, CDK8, COPA, PPP1R12A, YME1L1, GP2, LRPAP1, VCP, VPS11, SIAE, SHMT1, IRAK1, CALU, TMEM11,
GANAB, HEYL, DDIT3, FLNC, XPR1, CALCOCO2, CLEC6A, ALPG, ALPL, PLEKHB1, CTRL, PPP1R17, CSHL1, NLRP1, RNASET2, LGALS7, HSPA9, KRT10, TFIP11, NLRP2, FAP, COL14A1, PLEC, CAND2, HRC,
NQO1, TRHDE, RPE65, INTS11
